Organism: Mus musculus
Source: TFLink, small- and large-scale evidence

Targets (359):
Enah, Smim14, Hnf1b, Raet1e, Abcc5, Fdx1, Rarg, Apoh, Cby1, Atg16l2, Slc39a13, Acvr1c, Egr2, Plcb4, Tle4, Satb2, Zfyve16, Glb1, Ube2e1, Gabarapl2, Zbtb7a, Iqank1, Cdk8, Dram1, Rai14,
Glul, Ndrg1, Cdh8, Fam53b, Sun2, Uhrf1, Fam234b, Cacng2, Ckmt1, Prickle1, Tspan9, Ldb1, Rhob, Foxj3, Baiap2, Mxi1, Itpk1, Carmil3, Zfp296, Teddm2, Birc6, Tmc6, Ramp2, Sphk1, Fbxw4,
Fbxo30, Brk1, Bahcc1, Ube2q2, Steap2, Kcnk15, Prkcb, Abcg1, Peds1, Etv4, Cdk6, Znrf1, Zbtb4, Tbx20, Fkbp5, Qki, Rbm38, Adamtsl3, Atp6v1h, Nf2, Vamp2, Msl2, Cbll1, Phlda3, BC034090,
Bnc2, Slc6a17, Got1, Oprd1, Wdr93, Piezo1, Pakap, Tmem117, Sncaip, Sigirr, Cobll1, Phospho1, Trib1, Tspan2, Nudt3, Kdm7a, Nr5a2, Tuba1c, P2rx4, Nkx1-1, Tmbim4, Zfp715, Pex11a, Bbx, Dnmt3a,
Cnot11, Cluh, Rab12, Tnrc18, Rgma, Dazap1, Tdg, Lrrc38, Rasal3, Lrch1, Cetn4, Gpat3, Shb, Srgn, Tmbim1, Telo2, Gfra4, Tjp2, Tmie, Rnf138, Fgfr1, Kank2, Fbxo17, Ints13, Xxylt1,
Cmtm7, Ube2f, Tmsb10, Frg2f1, Rbsn, Cc2d1a, Trmt9b, Nipal2, Trim36, Mllt1, Rragd, Plekhg1, Saysd1, Slc25a13, Npepl1, Rapgef6, Zcchc2, Arf6, Igdcc3, Calu, Gtf2ird1, Brme1, Bmpr2, Bmpr1b, Tpd52l1,
Itga5, Mpc2, Rfx4, Gprin1, Ssc4d, Rassf2, Ciz1, Rasgrp2, Myo19, Sack1h, Anp32e, Grin2a, Mgat4b, Unc5c, Tirap, Plcxd1, Prodh, Irf2, Hk1, Spice1, Snx33, Cox15, Als2cl, Tmem116, Nrros,
Nemp1, Arid3c, Ccdc106, Cdca8, Bbs12, Plcb1, Tmem215, Disp3, Wnt5b, Rab3a, Gm20715, Gpr75, Mreg, Alyref2, Adprs, Lsm2, Gnal, Kcnh4, Ss18, Prkag2, Bmper, Nxph2, Ttll13, B4galnt1, Rom1,
Psat1, Mpv17l, Mob3c, Zswim8, Mef2c, Mroh6, Hat1, Wfikkn1, Eml3, Igfbp2, Tpd52, Mex3a, Zfp568, Tmem120b, Fam227a, Fam117b, Esco1, A930004D18Rik, Cntn5, Eef1d, Cic, Irak3, Slc60a2c, Kif26a, Col4a2,
Ghdc, Herpud1, Tmem171, Foxp1, Adam17, Slc16a6, Yap1, Sap25, Utp14b, Dagla, Prdm2, Nos1, Tmem229b, Pcbp4, Pabpc1, Lzts2, Slc38a1, Mras, Morc1, Airim, Ecsit, Rps29, Gnl1, Cdc14b, Ffar2,
Slc20a1, Mindy2, Acot4, Rln1, Rtkn, Zmiz1, Smim33, Pnma1, Kctd15, Prr3, Mal, Lrrfip1, Tmeff1, Col27a1, Pdgfb, Slc16a5, G3bp1, Gtf2i, Gng10, Klc2, Slc16a9, Elf1, Apba1, Tal1, Zeb1,
Rsad1, Foxk2, Abtb1, Ltbp1, Cdkn2a, Kctd11, Tenm4, Keap1, Cbln1, Tex261, Ccdc102a, Fam241b, Stc2, Efcc1, Hcn4, Shld2, Gadd45g, Add3, Pde8b, Atp6v1c2, Ank1, Dis3l, Plvap, Shq1, Srpra,
Mtmr10, Dnajb5, Rasl11a, Pcolce, Camk2n1, Adcyap1r1, Synj1, Tmem131l, Bbc3, Sstr2, Msx3, Tnfrsf11a, Dab2ip, Dnaja4, Rpl36a, Sox11, Rgl1, Rxylt1, 4930519P11Rik, Camta1, Rnf19b, Eno1, Wipf1, Klhl10, Gm20431,
Igf2bp3, Drc8, Ajap1, Gldn, Zfp148, Nt5c3b, Rev3l, H60b, Yars1, Wwc2, Rnf145, Bdh1, Ak4, Xrcc3, Agpat2, Cenpx, Adamts19, Nab2, Rmnd5a, Cxxc5, Glud1, Cnnm1, Vmn1r4, Meiosin, Hrh3,
Auts2, Pik3cd, Canx, Gm43552, Cetn3, Tmppe, Stox1, Taok3, Scrt1

Transcription factor: Mta3 (metastasis associated 3)
